Organism: Rattus norvegicus
Source: Rat Genome Database disease ontology annotations
Evidence codes: ISO sequence orthology

Genes annotated directly (9):
- Dll4 (delta like canonical Notch ligand 4): ISO PMID:26951238
- Notch4 (notch receptor 4): ISO PMID:26951238
- Hey1 (hes-related family bHLH transcription factor with YRPW motif 1): ISO PMID:26951238
- Hes1 (hes family bHLH transcription factor 1): ISO PMID:26951238
- Ephb4 (EPH receptor B4): ISO PMID:26951238
- Notch1 (notch receptor 1): ISO PMID:26951238
- Kdr (kinase insert domain receptor): ISO PMID:26951238
- Pten (phosphatase and tensin homolog): ISO PMID:26951238
- Hey2 (hes-related family bHLH transcription factor with YRPW motif 2): ISO PMID:26951238

Disease: hemangiopericytoma
A hemangiopericytic tumor that is a soft tissue sarcoma and originates in the pericytes in the walls of capillaries.
Identifier: DOID:264
Synonyms: haemangiopericytic meningioma; hemangiopericytomas
Parent terms: is a connective tissue cancer; is a hemangiopericytic tumor
